# JHOS-4

Organism: Homo sapiens
Source: Harmonizome dataset COSMIC Cell Line Gene Mutation Profiles
Set type: cell line
Association: gene-cell line associations by mutation of gene in cell line
Measurement: gene mutation by data aggregation

A immortal human ovary-derived fibroblast cell line cell that has the characteristics: Human ovary serous cyst adenocarcinoma cell line. Cell growth is slow. (Cell Line Ontology, CLO_0051443)

Genes (637):
A2ML1, AADAC, AAK1, AARS2, ABCA8, ABCB10, ABCB5, ABCC6, ACACA, ACAD8, ACIN1, ACOT2, ACRBP, ACSS2, ACVR1B, ADA, ADAM12, ADAM15, ADAM33, AGBL1, AGBL2, AHNAK, AKAP13, AKNA, AKR7A2,
ALDH1A2, AMELX, ANKRD11, ANKRD37, ANO2, APAF1, ARFGEF1, ARFGEF2, ARHGAP5, ARHGEF11, ARL13B, ARL6IP5, ASCC2, ATG16L2, ATG9B, ATM, ATP10D, ATP13A1, ATP13A5, ATR, ATRX, B4GALT7, BCAS1, BCKDHA, BCOR,
BEND5, BLTP3B, BNC1, BPHL, BPI, BRCA1, BRINP2, BTRC, C4A, C4B, CACNA1E, CACNA1I, CACNA1S, CAND2, CAPG, CARMIL2, CASP4, CASS4, CATSPER1, CATSPERG, CCDC14, CCDC148, CCDC15, CCDC66, CCDC7,
CCDC80, CCDC82, CCDC87, CCDC89, CCL18, CCNP, CD109, CD200, CD93, CDC27, CDHR1, CDKL5, CELSR3, CENPN, CEP162, CEP192, CEP350, CES1, CFAP100, CFAP144P1, CFAP91, CHD9, CHRM1, CHRNE, CHST3,
CIBAR1, CLCN4, CLEC4M, CMTM4, CNGB1, CNIH1, CNOT12, CNOT2, CNTN4, COL1A2, COL20A1, COL2A1, COL4A1, COL4A2-AS2, COL6A5, COPB2, CORIN, CORO7, COX15, CPAP, CPM, CPOX, CRB1, CRISP3, CROCC,
CSDE1, CSF3R, CSMD3, CSNK2A2, CSPG4, CSRNP3, CST7, CUL3, CWC25, CXXC4, CYP27B1, DAB2, DCLRE1C, DCUN1D1, DDIT4, DDN, DDX19A, DIAPH3, DIP2A, DIP2B, DISP1, DLEC1, DNAH1, DNAH11, DNAI7,
DOCK9, DPM3, DPP6, DPYD, DSE, DST, DTX2, DUSP5, DYRK4, E2F3, EFCAB7, EGFL7, EGR4, EIF4G1, ELAPOR1, ELFN1, ELOA2, ELP1, ELSPBP1, EP400, EPHA10, ERCC6, ERI3, ERICH1, ESS2,
ETAA1, ETV3, EXD1, EXOC6, EYA1, FAM47C, FANCB, FASN, FAT1, FBXL14, FBXO10, FBXW2, FCAR, FCER2, FERMT2, FERMT3, FGG, FHOD1, FIBCD1, FLG, FOXM1, FRAS1, FREM2, FRMD6, FSTL5,
FUBP3, G2E3, GABRA3, GALNT17, GBA2, GBE1, GCA, GCC2, GDF2, GGT1, GGT5, GJA8, GLG1, GLRA3, GNA13, GOLGA3, GPALPP1, GPATCH8, GRAMD1B, GRB10, GRIA1, GRIN2B, GRM6, GSE1, GSTA3,
GTF3C1, GXYLT2, H4C3, H6PD, HACE1, HAUS5, HBQ1, HEATR5A, HEATR6, HFM1, HHLA2, HLA-DOB, HMCN1, HMMR, HNF1A, HNF4A, HRNR, HSP90AA1, HSPG2, HTR3D, HYDIN, IFNAR1, IFT172, IFT88, IGF2BP2,
IGFBP3, IGHMBP2, IL10RA, IL17D, IPO9, ITFG2, ITGA10, ITGAE, ITGAL, ITIH2, ITPR3, JAKMIP3, JMJD1C, KALRN, KANSL2, KAT14, KATNIP, KBTBD12, KCNG2, KCNK5, KCNMA1, KCNV1, KCTD6, KDM3A, KIF22,
KIR3DX1, KLHL20, KLHL38, KLRC3, KNTC1, KPNA2, KRT18, KRT7, KRT71, LAMA1, LAMA2, LAMA5, LCE1B, LILRA2, LIPF, LIPJ, LMCD1, LRFN2, LRFN3, LRP10, LRP2, LRRC40, LTBP4, MAGEC1, MANEAL,
MAP1S, MAP2, MAP3K15, MAP4K5, MAPK8IP1, MAPK8IP2, MAPKBP1, MARF1, MAST1, MAST4, MCF2L2, MDN1, MEP1A, METTL2B, MEX3D, MGAT3, MGAT4A, MICAL1, MIER2, MIGA1, MINPP1, MMP11, MOGAT1, MORC1, MPZL2,
MRAS, MRO, MRPL44, MS4A3, MST1R, MTCH1, MTMR9, MUC12, MUC16, MUC3A, MUC3B, MUC4, MUC5AC, MUC5B, MUS81, MXD4, MYC, MYH1, MYH14, MYLK3, MYO10, MYOM3, NAGK, NAT10, NBAS,
NCOR2, NDRG4, NEBL, NECAB3, NEURL4, NLRC3, NLRP1, NLRP2, NMD3, NOC2L, NOL9, NPHP1, NPHP4, NRN1, NSA2, NSUN4, NTRK3, NUP107, NUP62CL, ODC1, ODF4, OOSP2, OPLAH, OR10A4, OR10G9,
OR10H5, OR10P1, OR13C2, OR1A1, OR2A4, OR2AG1, OR2M4, OR2T2, OR3A1, OR4K2, OR51D1, OR51V1, OR56B4, OR5AU1, OR5H14, OR5T3, ORAI1, ORC5, OTOP3, P2RY6, PALB2, PAN2, PCDHB11, PCSK6, PCSK9,
PDCD11, PDLIM2, PDZD7, PER1, PGLS, PHYHD1, PHYKPL, PILRB, PINX1, PIRT, PKHD1L1, PKMYT1, PLCB1, PLCL2, PLEC, PLEKHH2, PLPPR4, PLXNA1, PLXNA3, PNMA1, POGLUT3, POLD1, POLR2G, POM121C, POTEI,
PPAN, PPAN-P2RY11, PPFIA1, PPP2R3A, PPP6R3, PPT2, PRAME, PRB4, PRDM13, PRDX2, PRICKLE4, PRPF40B, PSTK, PTCD1, PTPN2, PTPRB, PTPRN2, PTX4, PVRIG, PXDNL, PYGB, RAB27B, RAD54L2, RAF1, RALBP1,
RALGAPB, RAPGEF3, RAPH1, RASAL3, RASGRP4, RBM19, RBM27, RBM46, RBMXL3, RDH16, RDH8, REEP2, RELCH, RFWD3, RGS11, RLIM, RMDN2, RNF103, RNF115, RNF175, RNF20, RNF40, RPL3L, RPL7, RPN2,
RPS2, RRBP1, RTTN, RYK, SACK1G, SAMD4B, SAMD9L, SART1, SBF2, SCNN1B, SDR9C7, SEC16A, SEMA4C, SEMA5A, SERPINB5, SESTD1, SETD2, SH2B3, SHANK3, SIM2, SIPA1L3, SLC22A25, SLC25A45, SLC26A4, SLC2A7,
SLC31A2, SLC38A8, SLC43A3, SLC47A1, SLC4A7, SLC68A1, SLC6A8, SLC6A9, SLC9B1, SLIT1, SLX4, SMC4, SNAP25, SNRNP200, SNX30, SNX32, SP4, SPATA7, SPCS3, SPDYE1, SPEN, SPHKAP, SPTBN1, SRCAP, SSX7,
ST18, ST7, STARD9, STAU1, STEAP1B, STH, STX12, SUCLG1, SUCLG2, SYTL2, TAAR5, TACC2, TAGLN2, TBATA, TBC1D2, TBX20, TBXT, TCF20, TCL1B, TDRD1, TDRD6, TEKTL1, TENM2, TENT5D, TET1,
TFPI2, TGM2, THBS4, TIMM50, TIPARP, TLL1, TLR3, TMEM108, TMEM123, TMEM131L, TMEM132B, TMEM141, TMEM239, TMPRSS2, TNKS, TNRC6C, TP53, TRAF1, TRAF6, TRAPPC8, TRDMT1, TRIM35, TRIM72, TRIM74, TRIM9,
TRMT2A, TRPV1, TSPAN2, TTF2, TTLL5, TTN, TUBA3D, TUBA8, TUBB4B, TXNDC11, TYR, TYW1, UBN2, UGT1A10, UGT2A1, UGT2B15, UGT2B17, UMODL1, UPP2, USH2A, USP2, USP42, VCF2, VRK2, VRK3,
VWA8, WDFY4, WDR33, WDR5B, WNK1, WRN, WWC2, XKR5, YBX1, YBX2, YOD1, ZBBX, ZBTB16, ZBTB7B, ZC3H12A, ZCCHC17, ZFHX2, ZMYM1, ZNF234, ZNF25, ZNF28, ZNF281, ZNF329, ZNF365, ZNF480,
ZNF519, ZNF541, ZNF568, ZNF593, ZNF638, ZNF648, ZNF671, ZNF750, ZNF91, ZP3, ZSCAN12, ZSCAN32
